GO term: mitochondrial respiratory chain complex IV assembly
Species: Mus musculus
Database: Gene Ontology annotations
Description: The aggregation, arrangement and bonding together of a set of components to form respiratory chain complex IV (also known as cytochrome c oxidase) in the mitochondrial inner membrane.
Identifier: GO:0033617
Synonyms: mitochondrial cytochrome c oxidase assembly; mitochondrial cytochrome c oxidase complex assembly
Parent terms: is a respiratory chain complex IV assembly; is a mitochondrial respiratory chain complex assembly
Aspect: biological process
Evidence codes: IBA biological aspect of ancestor; IDA direct assay; IEA electronic annotation; IMP mutant phenotype; ISO sequence orthology; ISS sequence or structural similarity

Genes annotated directly (21):
- Coa3 (cytochrome C oxidase assembly factor 3): involved in, IEA; ISS; IBA; ISO
- Coa4 (cytochrome c oxidase assembly factor 4): involved in, IEA; IBA
- Coa5 (cytochrome C oxidase assembly factor 5): involved in, IBA
- Coa6 (cytochrome c oxidase assembly factor 6): involved in, ISS; ISO
- Coa8 (cytochrome c oxidase assembly factor 8): involved in, IDA PMID:30552096; ISS; ISO
- Cox17 (cytochrome c oxidase assembly protein 17, copper chaperone): involved in, IDA PMID:37813994; IBA; IEA; ISO
- Cox18 (cytochrome c oxidase assembly protein 18): involved in, ISS; IBA; ISO
- Cox19 (cytochrome c oxidase assembly protein 19): involved in, IBA; ISO
- Cox20 (cytochrome c oxidase assembly protein 20): involved in, IEA; ISS; IBA; ISO
- Fastkd3 (FAST kinase domains 3): involved in, ISS; IEA; ISO
- Pet100 (PET100 homolog): involved in, IEA; IBA
- Pnkd (paroxysmal nonkinesiogenic dyskinesia): involved in, ISO
- Sco1 (SCO1 cytochrome c oxidase assembly protein): acts upstream of or within, IMP (occurs in liver) PMID:25683716 | involved in, ISS; IBA; IEA; ISO
- Smim20 (small integral membrane protein 20): involved in, IEA; IBA; ISO
- Stmp1 (short transmembrane mitochondrial protein 1): involved in, ISO
- Surf1 (surfeit gene 1): involved in, IMP PMID:12566387; ISS; IBA; IEA; 1 more
- Taco1 (translational activator of mitochondrially encoded cytochrome c oxidase I): acts upstream of or within, IMP (occurs in heart; occurs in mitochondrion) PMID:27319982; IMP (occurs in liver; occurs in mitochondrion) PMID:27319982
- Timm21 (translocase of inner mitochondrial membrane 21): involved in, ISS; IEA; ISO
- Tmem223 (transmembrane protein 223): involved in, ISS; IEA; ISO
- Uqcc5 (ubiquinol-cytochrome c reductase complex assembly factor 5): involved in, ISS; ISO
- Uqcc6 (ubiquinol-cytochrome c reductase complex assembly factor 6): involved in, ISS; ISO

Genes annotated directly: involved in, ISS; IBA; IEA; ISO (4):
Cox14 Cox16 Pet117 Sco2

Genes annotated directly: involved in, IEA; ISO (5):
- Cep89 (centrosomal protein 89)
- Cmc1 (C-X9-C motif containing 1)
- Coa7 (cytochrome c oxidase assembly factor 7)
- Bcs1l (BCS1 homolog, ubiquinol-cytochrome c reductase complex chaperone)
- Cox11 (cytochrome c oxidase assembly protein 11, copper chaperone)
